Transcription factor: ZNF175 (zinc finger protein 175)
Species: Homo sapiens
Database: ChEA3, ReMap ChIP-seq library
Content: genes near the strongest ChIP-seq peaks of the factor, merged over experiments

Putative targets (1451):
TRIB3, IRF2BP2, CIRBP, MIR3189, CIRBP-AS1, GDF15, MIDN, FAM174C, RBCK1, NRSN2-AS1, FGL1, LRRC25, NRSN2, HCG20, RN7SL353P, ATP5F1D, LINC01977, IER3, LINC00184, NEAT1, IER3-AS1, PCM1, FLOT1, DLGAP1-AS2, EFNA2,
CBARP, CBX4, RNA5SP478, HES1, DDIT4-AS1, MALAT1, DDIT4, DLGAP1-AS1, LINC01816, HEXIM1, JUNB, CD7, PCBP1-AS1, WBP2, PLCD3, FTH1, ACBD4, MIR5684, RN7SL215P, BBC3, SECTM1, FTL, FGFR3, ASPSCR1, ZMYND8,
NR1D1, VAMP5, LINC00656, PFN1, PNPLA2, ENO3, AHSG, MIR612, PRDX2, SSBP4, NOTUM, TRIM47, CLIC1, MIR3190, MSH5, MSH5-SAPCD1, CBX8, ABALON, RNF181, SNORA52, LINC00880, HEXIM2, SPAG7, CRACR2B, MIR4530,
H3C3, PIDD1, H2BC3, RPLP2, NHERF1, MIR3615, MIR3188, DDAH2, BLOC1S4, MRFAP1L1, ZFP36, JUND, H2AC4, MIR21, PLEKHG2, UNC13D, MIR5188, H3C2, TCEA2, SOX18, MIR6864, UBC, RHOF, MIR6865, PGPEP1,
ZFP36L1, LINC01089, MIR4692, SETD1B, PIM3, RNU6-927P, LINC01132, RNASEH2A, PCBP1, BCL2L1, TNRC18, CD151, SLC25A11, LINC01273, H1-2, RNF167, CCDC9, LINC01970, SLC38A2, BHLHE40-AS1, RNU6-450P, BAX, H4C8, UPK2, ZFP36L2,
S100P, ACTB, MIR6821, BCL9L, MSL1, USP39, H4C2, BHLHE40, SDC4, DEPP1, LSM4, TMEM150A, LINC01126, SERPINE1, RN7SL126P, CEBPB, NTMT1, MIR4492, PCK1, CEBPB-AS1, TM4SF1, TM4SF1-AS1, NPW, ZNF598, LINC02481,
RN7SL219P, HS1BP3-IT1, CTDSP1, IQCN, RN7SL513P, DUSP1, HLF, CARHSP1, SLC16A3, TBC1D14, PLXND1, SMAD3, DUSP6, CDHR2, HNF4A-AS1, ARAP1, LINC01270, MIR26B, ID1, BEST1, VAMP8, HMGN4, GGCX, TUBB, LY6G6C,
STARD10, RNF44, MIR3646, BSG, EPHA2, PRRT2, MIR3193, MAZ, MAD2L1BP, SNTB1, GTPBP2, MIR4309, TTC31, FOXF2-DT, CCDC142, TMEM88, CDC34, GZMM, MRPS23, XBP1, PER1, TMEM278, LINC01770, RN7SL688P, CDCP1,
MIR3128, VWA1, TXNIP, BCOR, SLC25A22, KLF6, CYB5D1, MRPL53, MOGS, KDM6B, PEDS1, FOXQ1, PEDS1-UBE2V1, SYNGR3, PAGR1, WBP1, EHD1, MIR6883, NHERF2, LINC01348, PANO1, PGAP6, ACTN4, MLLT10, UBALD2,
POLR2L, LINC02323, MIR6787, H4C1, MIR3692, MDC1, SKIDA1, TSPAN4, HPCAL1, RN7SL684P, CTSB, ACP2, SNORD83B, ANKRD65, CCDC57, GFER, NOXO1, RHOB, RNU6-850P, INO80B-WBP1, SCYL1, INO80B, FZD5, NR1H3, MPIG6B,
HYAL2, VAMP2, TYMP, SCO2, MKNK2, SCARB1, NME4, LZTS2, MIR192, NAV2-AS3, CDC42EP1, PTTG1IP, TOB1, SYS1, MIR194-2, BTBD19, MIR223, CCDC106, SNORD83A, TOB1-AS1, NAGLU, H3C1, MIR6506, MVP, GP1BA,
PLD1, IER2, ADM, STX10, ISYNA1, CIMAP1B, PRCD, MIR483, GSN-AS1, CLDN9, ZNF580, ZNF581, ZNF217, TUSC2, SERPINA1, DYNLT4, FGA, IRF2BP1, IRF2BPL, LINC02288, FBXL19, FBXL19-AS1, CYSRT1, MIR194-2HG, TNFRSF12A,
H2BC4, H2AC6, VASP, IL1R1, CLDN6, RNF208, SYS1-DBNDD2, SFXN3, PDZD7, PIM1, MYADML2, RTN2, RNF224, RNU7-94P, IGF2-AS, AMPD3, CDKN1A, BORCS6, TCP11L2, APOC1, PANDAR, CCDC85B, SLC38A3, LAPTM5, TEX19,
LINC01354, TMEM107, DUSP9, BMF-AS1, ZMIZ1, C9orf50, PTBP1, TMBIM1, MGME1, SNX5, FIBP, C2orf68, MRPL28, LBX2-AS1, SLC16A5, ABTB2, RNU5E-6P, SNORD118, IGF2, DECR2, EPAS1, SLC34A3, PPM1N, RN7SL66P, GNAT1,
MIR6784, TMEM212, MED29, ZMIZ1-AS1, POLR3GL, ROCK2, SIAH2-AS1, TPGS1, MAPKAPK3, ANKRD34A, PAF1, LY6G6D, LBX2, MADD, THOC6, CRIM1, HSD17B1, SAPCD1, CISH, MIR661, MIR6728, HCFC1R1, HYAL1, HES7, ENO1-AS1,
ARHGEF40, RN7SL237P, TONSL, TRIP10, ENO1, SREBF1, SNORD43, GPR108, OGFR-AS1, OGFR, SIAH2, MIR6791, AURKB, SNORD17, NDRG2, LRRC45, BAHCC1, MYH9, ATXN1, LDLR, RNU6-384P, H4C11, TMEM72-AS1, SCD, H1-1,
H2AC14, H2BC14, RTN4, TBL3, ZNF784, LINC01637, C20orf204, RASSF4, GSE1, RNASE8, LY6G6E, CKAP4, HYAL3, NAA80, DLX1, ETFB, TMC8, H4C12, RSPH9, RTKN, SYNJ2, TECTB, TMC6, INHBE, CLIP1,
MGAT4B, CYC1, ZNF516, ERRFI1, CENPX, ZNF516-DT, ZNF22, PARP16, HNRNPF, SAPCD1-AS1, GPAA1, PTMA, H3C10, PGC, FRMD8, HSPA1A, AP1S1, MRPL20, HSPA1L, SBF2, RNF157, MRGBP, WIPI1, RPL3, MIR6847,
AIFM3, RNU5B-1, IRF1, IFRD2, ZNF22-AS1, SEPTIN9, SQSTM1, TONSL-AS1, PSAT1, PLIN2, EXOSC4, NR2F6, TLCD1, BCL3, RNF151, NQO2, LINC01011, MIR6813, RN7SL657P, TFEB, HJV, MIR6715A, SH2D6, GLI1, OAZ1,
RASSF1-AS1, H2AC13, MIR6893, MIR6750, NEK8, H4C3, SNORA78, HCG11, SNHG9, RPS2, JSRP1, H2BC13, ERCC1, EFNA1, CAPG, FOSL1, PYCR1, LSM2, KIF22, TNFRSF1A, APOE, C3, TMIGD1, RNU5A-1, PLK3,
PRCC, COL9A3, SLC50A1, RN7SL752P, MIR4999, RAB11B, MCL1, LINC01836, FASN, AHCY, COX19, SNORA64, NAB2, SNORD3J, TTYH3, PCGF1, SNORA10, RAB11B-AS1, ZNF775, LAMB1, ALOXE3, MRPL24, H1-6, HSPA1B, SAE1,
ADAMTSL4-AS1, RN7SL391P, MIR6775, ZC3H4, NEMP1, ZNF367, CLDND2, TRNP1, CXXC5-AS1, BMF, SNORD4B, EXOC3L4, SOX12, LRP1, LTBP3, CEND1, TRIM65, SNORD42A, PIEZO1, MIR4653, CTSW, MIR4775, RNU6-304P, CYP2W1, RHBDF2,
SETD1A, MIR1244-1, H2BC15, OLMALINC, NAT9, RN7SL470P, RN7SKP175, RN7SL600P, ZC3H3, H2BC10, TSSK3, NDUFB10, SNORD4A, HFE, SLC38A12, ORAI3, KLHDC7B, MRPL43, CXXC5, SCAMP4, CARD10, CSNK1D, ADAT3, REPIN1, COLGALT2,
SPRY4, TWNK, SYNJ2-IT1, U2AF2, H2AC15, LINC02482, TRAF4, RN7SL473P, LAMA5, RPS16, SERTAD3, SLC11A1, MIR6513, USP3, LINC00324, DIDO1, GID8, VPS28, PGAP3, TEDC1, MIR6516, RPL3L, SCARNA16, SUPT5H, RNASE7,
MIR34A, TRPV2, NCOA4, RN7SL636P, LINC00963, MIR4745, SPIRE2, H3C8, ZFTRAF1, ABCC3, SPRY4-AS1, SNORD42B, RNU6-20P, ANXA2R, SLC7A5, PLEC, RNU6-502P, FN1, LINC02324, PYGB, FKBP2, KIFC2, RASSF1, ABHD17A, IGF2BP1,
VARS1, NTRAS, MIR4321, SLC25A45, ZMYND10-AS1, RPL27, MIR4740, ATF4, IL40, LIX1L, SNHG29, TLX2, FOXO3, LYZ, TMEM59L, RGS19, SNORD49B, ADGRG6, PTPRH, CRLF1, MIR8085, ANKRD9, IFI35, SNHG32, DPM3,
HSPG2, RN7SL363P, SNORD49A, RPL23A, CALML6, ELL2, ISG15, GNAI2, CCNL2, FOXA3, OPRL1, NCAPH2, DAZAP1, DPM2, MIR6749, COASY, CRIP1, HDAC5, LINC03040, PSD, EGLN3-AS1, FURIN, TRIB1, H3C4, MARCKSL1,
MIR5787, LNCTAM34A, TUBB4B, MAF1, SNORD65, LMF2, HM13-AS1, STAT6, SNORD48, H2AC7, RN7SL653P, DCUN1D3, ERI2, HES4, ESRRA, ERBB2, AMH, H2BC7, FOSB, MMD, CAMTA2, PPP1R14B, LINC01554, SHC1, LYRM1,
FANCA, CUEDC2, INAFM1, MINDY1, ABHD16B, SERTAD1, SYMPK, LITAF, PRUNE1, VGF, CKS1B, RN7SL251P, P4HB, BCAM, PTP4A2, RPS19BP1, TLE5, RNU6-131P, VEGFB, NKG7, TMEM52, MLLT6, ALB, RAB34, SEPTIN1,
NFATC3, PIP5KL1, ECE1, PELATON, RNY4P10, SLC39A7, RNU5B-3P, EIF1, RANBP3, MIR4687, RXRB, LINC00910, HLCS, RNU2-4P, CDK6, MIR4258, FBXL15, KDF1, SLC35F6, CENPA, ZNF771, ARHGEF16, MIR4734, EFEMP2, RNU6-287P,
SNHG20, SEC14L1, ANXA9, GSDMD, STIM1, NOL4L-DT, ZNF48, IZUMO1, MAP1LC3B, MIR146B, LINC01484, PFKFB2, FBXO31, PTPRK, KLF16, CDH16, AFP, MIR4257, VWA7, ZNF865, RN7SL284P, CISD3, JUN, GPR137, GREP1,
RNU6-1243P, FLYWCH2, DLG5-AS1, LGALS2, C1orf116, DLG5, JUN-DT, COL11A2, H4C4, HSF4, SOCS3, SNORD52, FETUB, AJUBA, IGF2BP3, MCRIP2, RASIP1, TRADD, FUT1, H4C5, MIR4638, TRIM41, RNA5SP440, CBLC, FGF21,
METTL26, PYGO2, FBXL8, MIR22HG, CATSPERZ, WDR90, LSMEM2, ISG20L2, TECR, DNAJC4, HSD3B7, HSP90AB1, PRR7-AS1, LYPLA2, NDOR1, TMEM203, VIL1, SEMA7A, DPP4, METTL25B, WDR81, NOL3, APOC3, XXYLT1-AS2, RAC3,
ZNF778, ID2, RNU6-990P, GATAD2A, TPD52L2, SLC1A5, HSPA5, ARID3A, SEMA3B-AS1, SEMA3B, LINC00671, APOC4, APOC4-APOC2, FOSL2, PRR7, RARA-AS1, ZNRD2-DT, ZNRD2, MIR6088, PTP4A3, GPRC5C, KCTD14, MIR4726, MRPL52, SLC7A7,
FIZ1, ADAMTSL4, MIR6782, RNU7-195P, VEGFA, CTSZ, CDK5, PLCB3, TP53INP2, VSIG10L, MAT2A, GPD1, DLX2, MAFF, ID2-AS1, ZKSCAN1, HNRNPL, APOB, DLX2-DT, MIR6872, GADD45A, RN7SL36P, GALK1, MIEN1, MSRB1,
LY6G6F, ZNF213-AS1, FGB, RPS21, LINC00261, MMP14, MIR210HG, MIR210, PHF13, GAMT, GRB7, CEBPA, ZNF524, RNASE13, TUBB1, HSD17B8, LINC01271, RGMB-AS1, THAP11, CREB3L3, TRMT112, PRDX5, CEBPA-DT, PSMA7, SS18L1,
LMNTD2, SPHK1, KAZALD1, SLC4A2, JUP, UBTF, FAM89B, CYB561, RASSF7, TPRN, ANGPTL4, PDIK1L, SLC22A31, FOXA2, FOXH1, ZBTB7A, APOA4, H1-0, FGG, G6PC1, IL6R, LBHD2, CASC3, SOX9, HMOX1,
ZMYND10, SNORA24B, CAMK2N1, LZTR1, IL6R-AS1, CTF1, H2AX, LINC01342, TRIM56, OSGIN1, PIGZ, GNB1, MIR6737, C10orf95-AS1, HIBCH, NUTF2, SLC17A9, ETS2, RNU7-107P, FCHSD2, MIR4728, TRIM7, RN7SL541P, JADE2, LINC01460,
RNU6-1137P, C2CD2L, CDT1, MIR22, ARHGDIA, HROB, GSK3A, NECTIN2, SLC26A1, ST6GALNAC4, RNU6-543P, KLHL21, SAPCD2, LINC00243, ICAM1, RN7SL236P, HKDC1, BICDL2, RGMB, CREB3L4, HOXA5, TRPT1, WDR97, C10orf95, FADS1,
INPP1, TBX2, CRTC2, PPP1R16A, LRP5, CENPT, RN7SL471P, TRAM2-AS1, CLIP1-AS1, STK40, LINC00881, SERPINB6, KISS1R, LRP11, SNX33, NUDT22, SLC39A1, PNMT, HCN2, ATXN7L3, IMP3, GCAT, RNU6-1, LTO1, HLA-DMA,
SLC13A5, RNU1-88P, TRAM2, RAB43, PPP1R27, CCNL1, MADCAM1, BCL6, PPP1R35, LRRC8D, LINC01843, FLNB-AS1, PCIF1, BRD2, TMEM37, LINC01451, SMARCD1, ENTPD2, THRSP, PNKD, WDR74, RNU2-2, PBXIP1, ID3, ESYT1,
VAV2, SHARPIN, ZC3H10, GALE, MIR1908, RN7SL105P, AAMP, EEIG1, CYGB, SERPINF2, MYL12A, NANOS3, NRTN, ERF, FST, SIRT4, BCL7C, MLX, FHL3, TMA7, STX1B, MYL11, ANKRD40, UTS2R, MCRIP1,
CHKA, CCDC51, RN7SKP193, ITGB1-DT, ETV4, MIR639, SNORD96A, SNORD95, PARD6B, RARRES2, DNAJB1, MIR34AHG, CCN2, TAS1R3, DVL1, MKLN1, EHBP1L1, CPTP, TMEM51-AS2, INTS11, ATG9B, RNU6-1088P, LINC-PINT, WFIKKN1, MIR1229,
MIR6808, RNU6-236P, RRAD, RPL41, PGF, MIR1915HG, PGS1, GYS1, HOXA4, AGRN, LRTM2, GNA11, TBC1D10B, LGALS8, MIR6886, IGSF23, BAD, TCAP, FLAD1, C20orf181, ABCB8, ITGB2-AS1, GPT, SERPINA2, RUVBL2,
KCNK4, MIR762, DBNDD1, AHNAK, NDST1-AS1, DUSP10, MIR219A1, MDC1-AS1, OPLAH, REX1BD, CBX2, RNU4-1, NDST1, IDUA, PITHD1, VDAC1, ATAD3C, GAPVD1, ANP32B, DGKQ, SNORA80C, MXRA8, DRC4, ARMC7, PAQR8,
ELOA-AS1, ARL4D, STAM, KIF12, LINC01485, ECH1, H2BC5, TMUB1, FASTK, TBX6, STAM-DT, PLEKHG6, MIR1915, APOA1-AS, NR0B2, SLC33A2, HOXA-AS3, NFE2, PHRF1, ZNF213, H1-4, COPZ1, RNU4-2, CDK3, NUAK2,
HCG15, RNU6-510P, CAPN10-DT, CAPN10, MIR4420, LINC01714, ICAM5, PLXNB1, CYB561D2, TPX2, MAMSTR, CAP1, SF3A3, ZNRF3-AS1, APOC2, TBCCD1, RING1, MIDEAS, MRPS18B, PIGU, MEF2D, PTPN6, RNA5SP429, ACSL5, LINC00870,
CERS2, COL18A1-AS1, TNFAIP3, AGAP3, GUK1, PUSL1, MIR33B, MIR4647, RNU6-919P, KIAA0232, TMEM51, NPRL2, TMEM51-AS1, IMPA2, SSTR5, PPP1R10, SSTR5-AS1, LKAAEAR1, ACAP3, C11orf24, MIR4738, SENP3, AGPAT1, DCTPP1, NAIF1,
SLC25A25, LINC01962, RFFL, MIR6777, UNK, TLCD2, UTP11, STAT5A, MIR6727, CIMIP2A, RNF5, TENT5B, BABAM1, PDE4C, ATRIP, YPEL3, MIR200CHG, NOS3, RNU7-1, HSPB1, SNHG16, PLXNB2, LPIN2, SPATA2L, ZNF692,
SENP3-EIF4A1, MIR200B, CDH1, GPR157, NFYA, ABHD16A, KHK, ANKMY1, MIR3187, MYL6B, MIR200C, H2BC8, PROCA1, DDB2, ZNF579, ZNF672, CMIP, PDXP, TMEM86B, NPAS2, R3HDM4, MIR141, H2AC8, TNFSF13, PDLIM5,
DHCR24, EIF4A1, PYY, RPS9, ACSF2, C12orf57, NAGS, MIR200A, ASIC3, COX14, GLRX, SKI, ICAM4, SLC39A4, MBD6, JOSD1, ABCB6, COG1, EGOT, DPAGT1, DDIT3, TOMM40, LYSMD1, GJC2, DNAJB12,
AGFG2, FAT1, LINC01556, TFAP4, MYOM3, SRC, FLYWCH1, SNORD1C, CFL1, LBR, RPS15, MIR6833, ZNF77, TXNRD2, FOXP4, PKMYT1, SERPINH1, RACK1, MRPL4, NXN, HOXA6, MIR4645, PLA2G6, SRXN1, MIR6721,
LINC02575, HERPUD1, SYCE3, H3-3B, RNPEPL1, TSEN15, LIMK2, FGFRL1, PERP, SNORD22, MARS1, MAFK, MARCHF2, GK, TICAM1, SNORA48, COMT, INHBC, PSD2-AS1, MIR548D2, GREB1, NFIL3, MLPH, APOA1, C1QTNF8,
SMAD7, DCXR, SNORD30, ARHGAP45, STAT5B, UAP1L1, B3GNT9, MIR5010, MIR616, MIR4761, LINC01173, CRCP, RNU6-1128P, LINC02367, AP2S1, PLTP, MIR429, DBN1, CST3, NDUFS8, HNMT, PEAK3, ADAP1, MILIP, GTPBP1,
ENSA, PACSIN3, SUPT4H1, SNORD28, MYPOP, JTB, DQX1, EGFL8, PRR14, TMOD4, MAFG, NSMCE1, PCBP4, MIR6804, EDEM1, SNORD27, ST6GALNAC6, RAI1, GLIS2, P3H4, YEATS4, RNU7-179P, RNU1-7P, IGFBP1, SNORD26,
BEST2, LSM14B, TBX2-AS1, BTN3A2, PTP4A1, SPRED2, FKBP10, ZGLP1, YOD1, SNORD25, SNRPD3, ABHD14A-ACY1, DBP, IKBKG, LINC02139, GATD1, LINC02875, SNHG1, RN7SL385P, POLR2E, LGALS8-AS1, SCARNA12, PCGF2, ABHD14A, SLC3A2,
GUCD1, DHDH, KLHDC4, MAP2K7, SNORD10, TNS3, LTBR, BEST4, VILL, AGER, TM7SF2, C6orf132, MIEF1, OCEL1, ZFAND2B, TSKU, ZCWPW1, LINC01303, CXCL2, MATCAP1, STRN3, PTGR3, SLC27A5, ZNF503, THRB,
DNAJC7, ANG, SNORD1B, RNASE4, RHOG, LSM10, CCDC88B, FZD4, FOXP4-AS1, TSEN34, STX5, MEPCE, ZNF512B, ATAT1, NRBF2, MBOAT7, PIP4K2C, SLC17A2, MRPL33, PRKACA, ARID1A, CFB, ST3GAL2, SESN2, AXIN1,
NINJ1
